Organism: Caenorhabditis elegans
Source: Gene Ontology annotations
Aspect: biological process
Evidence codes: IEA electronic annotation

Genes annotated directly: involved in, IEA (5):
- C01B4.6 (Aldose 1-epimerase)
- hxk-1 (Phosphotransferase)
- hxk-2 (Phosphotransferase)
- hxk-3 (Phosphotransferase)
- Y19D10A.16 (Aldose 1-epimerase)

Further genes annotated to more specific terms (30):
bgal-1, gale-1, bgal-2, F52B11.2, gpd-4, mcp-1, gspd-1, pgk-1, pfk-1.1, gpd-3, aman-3, gpd-2, pck-2, W03G11.3, aman-1, pfk-1.2, gpd-1, aman-2, tag-96, R04B5.6, ZK1058.3, pck-1, tpi-1, pyc-1, gpi-1,
dhs-21, ipgm-1, R04B5.5, C50D2.7, pck-3

GO term: hexose metabolic process
The chemical reactions and pathways involving a hexose, any monosaccharide with a chain of six carbon atoms in the molecule.
Identifier: GO:0019318
Synonyms: hexose metabolism
Parent terms: is a monosaccharide metabolic process
Child terms with annotated genes: fructose metabolic process (2); fucose metabolic process (1); glucose metabolic process (23); galactose metabolic process (7); mannose metabolic process (4); hexose biosynthetic process (9); hexose catabolic process (9)
